# ZNF474 (zinc finger protein 474)

Organism: Homo sapiens
Source: ChEA3 tissue library, urinary
Content: genes co-expressed with the factor in samples of this tissue

Co-expressed genes (300):
IL36B, POPDC3, RGS20, HMGB3P8, CMKLR2, PPP2R2C, ABCA12, TREML3P, KRT6A, S100A10, IL36RN, SPRR2D, ALOXE3, WFDC5, DEFB103A, DEFB103B, CRCT1, RAET1L, KRT10, CAV2, RHEBP2, SHLD2P3, LCE3E, TM4SF19-DYNLT2B, EPGN,
RPTN, KLHL38, KRTDAP, SDR16C5, LIPK, LCE3A, OSGIN2, CD109, SLC7A11, YIPF5, DSC1, SQOR, SPRR2G, COPS8, KRT2, VSTM2L, BPIFC, KCTD9, LCE3D, KRT1, SPRR2E, LCE2A, CNFN, KRT78, BCAP29,
KPLCE, SERPINB11, LCE2C, S100A7, LCE2B, SCEL, KPRP, TGM3, IL38, MTRF1LP2, SERPINB7, LCE1E, HHIPL2, KLK7, PPP1R14C, PNLIPRP3, VSIG10L, ANXA2, SPRR1A, IL36A, AHNAK2, CCDC68, ALOX12B, SERPINB13, DSG1,
IL36G, SDR9C7, XGY1, CKAP4, AC073387.2, KRT8P38, GOLT1B, LCE6A, KLK13, SPRR2B, LORICRIN, MAPK6, LCE1C, ENKUR, SDCBP, FLG2, SPRR3, CRNN, SPANXD, RP11-321E8.8, RAB41, CLDN17, LCE3C, NCK1, LCE1B,
PI3, SERPINB5, TM4SF19, NRBF2, SPINK7, LYPD2, MZT1P2, TXN, LCE2D, ASPRV1, MTPN, IL18, AC005682.6, SLC25A43, IGFL2, RP11-856M7.8, RLIG1, SPRR1B, SLURP1, PSMD14, STX1A, CALU, WFDC12, TMPRSS11B, FTSJ1,
ABITRAM, TFG, RNASE7, YKT6, NIPA2, GLULP5, IL31RA, TMPRSS11F, RP11-12D5.6, ARL4A, SRXN1, XRCC4, AP3S1, C7orf57, MBOAT2, RECQL, FLG, AC004231.7, HTATIP2, TGM1, ANGPTL5, DHX32, DSC2, COL17A1, RP11-599B13.9,
VCF1, HEPHL1, SPRR2A, STK17A, SNX24, S100A11, RP11-29H23.5, GARS1, TMPRSS11D, RP11-64C12.7, SPINK5, YWHAG, SH2D5, RP1-20N18.10, TIGAR, RAB38, TREML4, RAB10, SBSN, RND3, KRT6B, TREM1, OPN3, GJB2, GJB6,
ARPC3, RP11-3B12.4, ANXA5, DUS4L, GNG10, NDUFA5P9, ENDOU, SPANXN5, XKR3, FRG2JP, RP11-96O20.4, HARS2, PSORS1C1, CLDN12, PSMC2, ME1, VEGFC, OLAH, CNIH1, PANX1, SH3RF2, SLC10A6, ARMC1, NT5E, TXNRD1,
LGALSL, EMP3, ZBED2, RP11-545J16.1, DUSP14, PPIA, CMPK1, ABC13-48559800H2.1, LIPM, SHC1, TXNDC9, GSTO1, RPL29P19, CTC-518B2.8, FAS, PORCN, MSANTD3, SERPINB8, AAGAB, YOD1, PSMA1, SMIM30, SQLE, PTHLH, AMMECR1,
GTF2H1, IPMK, WBP1LP2, IFNGR1, SNX7, SPANXB1, ANXA2P2, ANXA1, EGFR, SLC6A10P, SLC35F2, CAP1, AVEN, CDSN, IL1R2, ARPC1A, SAMTOR, DPM1, GLRX3, SEC14L2, ARPC5, RP11-382F24.1, AKR1B10, PLOD3, TUSC3,
CYP2R1, TWF1, PDZD11, VDAC1, C8orf48, RP11-447E20.1, ADAM9, ITGB1, NOD2, IL20RB, SERPINA12, PLEK2, CEP20, OPN1SW, TNNT1, TGM4, MINAR1, PRNP, CCT7P1, SERPINB12, TCEA1, PTCHD4, UNC93B4, CNBD1, POLR1F,
RP1-21P18.1, CD70, ADK, RAD21L1, RP11-435I10.3, ARF4, CH17-78J1.1, SLC39A6, GNG12, KIAA0930, NT5C3A, KRT6C, CLIC1, CCDC54, ATP13A4, PON2, CATSPER1, HEXB, NUDT5, CORO1C, UBLCP1, B3GNT5, MPHOSPH6, PLIN3, MSMO1
